GO term: positive regulation of protein sumoylation
Species: Xenopus laevis
Database: Gene Ontology annotations
Description: Any process that activates or increases the frequency, rate or extent of the addition of SUMO groups to a protein.
Identifier: GO:0033235
Synonyms: positive regulation of sumoylation
Parent terms: is a regulation of protein sumoylation; is a positive regulation of protein modification by small protein conjugation or removal
Regulates: positively regulates protein sumoylation
Aspect: biological process
Evidence codes: IEA electronic annotation

Genes annotated directly (1):
- rwdd3.L (RWD domain containing 3 L homeolog): acts upstream of or within, IEA
